Organism: Homo sapiens
Source: Harmonizome dataset CCLE Cell Line Gene CNV Profiles
Set type: cell line
Association: gene-cell line associations by copy number variation of gene across cell lines
Measurement: copy number variation by microarray

High copy number (23):
- STAC (SH3 and cysteine rich domain)
- ADARB2 (adenosine deaminase RNA specific B2 (inactive))
- ALG12 (ALG12 alpha-1,6-mannosyltransferase)
- NUP214 (nucleoporin 214)
- GOLGA8A (golgin A8 family member A)
- MIR1233-1 (microRNA 1233-1)
- MIR1233-2 (microRNA 1233-2)
- GOLGA8T (golgin A8 family member T)
- MAP3K10 (mitogen-activated protein kinase kinase kinase 10)
- TMEM179 (transmembrane protein 179)
- C14orf180 (chromosome 14 open reading frame 180)
- CACNA1C (calcium voltage-gated channel subunit alpha1 C)
- LOC283194
- SIGLEC14 (sialic acid binding Ig like lectin 14)
- BCL11B (BCL11 transcription factor B)
- ZNF658 (zinc finger protein 658)
- LOC728323
- FSTL5 (follistatin like 5)
- RBFOX1 (RNA binding fox-1 homolog 1)
- DEFB4B (defensin beta 4B)
- PARG (poly(ADP-ribose) glycohydrolase)
- PARGP1 (PARG pseudogene 1)
- LINC01106 (long independently transcribed non-coding RNA 1106)

Low copy number (41):
- VSIG4 (V-set and immunoglobulin domain containing 4)
- MSN (moesin)
- BRPF3 (bromodomain and PHD finger containing 3)
- STK38 (serine/threonine kinase 38)
- CDKN1A (cyclin dependent kinase inhibitor 1A)
- RAB44 (RAB44, member RAS oncogene family)
- SRSF3 (serine and arginine rich splicing factor 3)
- KIF7 (kinesin family member 7)
- SDHAP2 (SDHA pseudogene 2)
- ETV7 (ETS variant transcription factor 7)
- PXT1 (peroxisomal testis enriched protein 1)
- MIR3925 (microRNA 3925)
- BNIP5 (BCL2 interacting protein 5)
- KIAA0513 (KIAA0513)
- PCDH11Y (protocadherin 11 Y-linked)
- IARS1 (isoleucyl-tRNA synthetase 1)
- MAVS (mitochondrial antiviral signaling protein)
- FCGR2B (Fc gamma receptor IIb)
- PNPLA1 (patatin like domain 1, omega-hydroxyceramide transacylase)
- FCGR3A (Fc gamma receptor IIIa)
- HSPA7 (heat shock protein family A (Hsp70) member 7 (pseudogene))
- FCGR2C (Fc gamma receptor IIc (gene/pseudogene))
- PRICKLE1 (prickle planar cell polarity protein 1)
- DOCK9 (dedicator of cytokinesis 9)
- FCGR3B (Fc gamma receptor IIIb)
- LOC440040
- KCTD20 (potassium channel tetramerization domain containing 20)
- CRADD (CARD and death domain containing adaptor protein)
- GAREM1 (GRB2 associated regulator of MAPK1 subtype 1)
- GATA4 (GATA binding protein 4)
- CPNE5 (copine 5)
- CUBN (cubilin)
- GFUS (GDP-L-fucose synthase)
- ZBTB20 (zinc finger and BTB domain containing 20)
- GOLGA8S (golgin A8 family member S)
- PSG9 (pregnancy specific beta-1-glycoprotein 9)
- MTUS2 (microtubule associated scaffold protein 2)
- CFHR3 (complement factor H related 3)
- PSG4 (pregnancy specific beta-1-glycoprotein 4)
- FCGR1CP (Fc gamma receptor Ic, pseudogene)
- LOC284344 (uncharacterized LOC284344)

Set: HS698T
disease: adenocar- cinoma (colon primary) (Cell Line Ontology, CLO_0004058)
